# Noonan syndrome 5

Organism: Mus musculus
Source: Alliance of Genome Resources disease annotations
Evidence codes: IEA electronic annotation; TAS traceable author statement

A Noonan syndrome that has material basis in mutation in the RAF1 gene.

Associated genes (1):
- Raf1 (Raf1 proto-oncogene, serine/threonine kinase): implicated, TAS (Raf1<tm1.1Bgn>) PMID:21339642; TAS (Raf1<tm2.1Ara>) PMID:22826437 | implicated via orthology, IEA based on RAF1 (Hsa)

Identifier: DOID:0060583
Synonyms: NS5
Parent terms: is a autosomal dominant disease; is a Noonan syndrome
